Tonsil-L2-NBC IFN-activated
Homo sapiens, Enrichr library Azimuth 2023

Set type: marker genes of a cell type
Resource: https://azimuth.hubmapconsortium.org/

Genes (9):
- PARP14 (poly(ADP-ribose) polymerase family member 14)
- LY6E (lymphocyte antigen 6 family member E)
- STAT1 (signal transducer and activator of transcription 1)
- HERC5 (HECT and RLD domain containing E3 ubiquitin protein ligase 5)
- SAMD9L (sterile alpha motif domain containing 9 like)
- IFI44L (interferon induced protein 44 like)
- RSAD2 (radical S-adenosyl methionine domain containing 2)
- IFI44 (interferon induced protein 44)
- EIF2AK2 (eukaryotic translation initiation factor 2 alpha kinase 2)
